Organism: Drosophila melanogaster
Source: Alliance of Genome Resources curated wild-type expression (part 3 of 3)

Genes expressed here, continued:
- CG42268: (day 5 of adulthood, mass spec); (day 7 of adulthood, mass spec)
- smo: (day 7 of adulthood, mass spec); (day 5 of adulthood, mass spec)
- CG7173: (day 5 of adulthood, mass spec); (day 7 of adulthood, mass spec)
- Scsalpha2: (day 5 of adulthood, mass spec); (day 7 of adulthood, mass spec)
- CG8292: (day 7 of adulthood, mass spec); (day 5 of adulthood, mass spec)
- cdi (center divider): (day 5 of adulthood, mass spec); (day 7 of adulthood, mass spec)
- CG9240: (day 7 of adulthood, mass spec); (day 5 of adulthood, mass spec)
- CG13436 (uncharacterized protein): (day 5 of adulthood, mass spec); (day 7 of adulthood, mass spec)
- Gcna: (day 5 of adulthood, mass spec); (day 7 of adulthood, mass spec)
- shi: (day 5 of adulthood, mass spec); (day 7 of adulthood, mass spec)
- bt: (day 5 of adulthood, mass spec); (day 7 of adulthood, mass spec)
- cindr: (day 5 of adulthood, mass spec); (day 7 of adulthood, mass spec)
- Ns1: (day 7 of adulthood, mass spec); (day 5 of adulthood, mass spec)
- Pus10: (day 7 of adulthood, mass spec); (day 5 of adulthood, mass spec)
- Ald2: (day 7 of adulthood, mass spec); (day 5 of adulthood, mass spec)
- hubl: (day 5 of adulthood, mass spec); (day 7 of adulthood, mass spec)
- form3: (day 5 of adulthood, mass spec); (day 7 of adulthood, mass spec)
- CG14609: (day 5 of adulthood, mass spec); (day 7 of adulthood, mass spec)
- dre4: (day 7 of adulthood, mass spec); (day 5 of adulthood, mass spec)
- MTA1-like: (day 7 of adulthood, mass spec); (day 5 of adulthood, mass spec)
- HUWE1: (day 5 of adulthood, mass spec); (day 7 of adulthood, mass spec)
- Graf: (day 5 of adulthood, mass spec); (day 7 of adulthood, mass spec)
- kmr (kramer): (day 5 of adulthood, mass spec); (day 7 of adulthood, mass spec)
- Iswi: (day 5 of adulthood, mass spec); (day 7 of adulthood, mass spec)
- cv-c: (day 5 of adulthood, mass spec); (day 7 of adulthood, mass spec)
- mRpL16: (day 5 of adulthood, mass spec); (day 7 of adulthood, mass spec)
- CG13131: (day 7 of adulthood, mass spec); (day 5 of adulthood, mass spec)
- CG8908: (day 7 of adulthood, mass spec); (day 5 of adulthood, mass spec)
- Polr3B: (day 5 of adulthood, mass spec); (day 7 of adulthood, mass spec)
- ND-75: (day 7 of adulthood, mass spec); (day 5 of adulthood, mass spec)
- Vha55: (day 7 of adulthood, mass spec); (day 5 of adulthood, mass spec)
- Pxn: (day 5 of adulthood, mass spec); (day 7 of adulthood, mass spec)
- CG14540: (day 5 of adulthood, mass spec); (day 7 of adulthood, mass spec)
- spag4: (spermatogenesis, in situ reporter) PMID:20647369
- CG12290: (day 7 of adulthood, mass spec); (day 5 of adulthood, mass spec)
- CG3085: (day 7 of adulthood, mass spec); (day 5 of adulthood, mass spec)
- Toll-4: (day 7 of adulthood, mass spec); (day 5 of adulthood, mass spec)
- Cow: (day 5 of adulthood, mass spec); (day 7 of adulthood, mass spec)
- Neurochondrin (neurochondrin): (day 5 of adulthood, mass spec); (day 7 of adulthood, mass spec)
- CG43347: (day 5 of adulthood, mass spec); (day 7 of adulthood, mass spec)
- CG6607: (day 7 of adulthood, mass spec); (day 5 of adulthood, mass spec)
- CG3939: (day 7 of adulthood, mass spec); (day 5 of adulthood, mass spec)
- Rpt2: (day 5 of adulthood, mass spec); (day 7 of adulthood, mass spec)
- woc: (day 7 of adulthood, mass spec); (day 5 of adulthood, mass spec)
- CG8813: (day 5 of adulthood, mass spec); (day 7 of adulthood, mass spec)
- stl: (day 5 of adulthood, mass spec); (day 7 of adulthood, mass spec)
- Tollo: (day 5 of adulthood, mass spec); (day 7 of adulthood, mass spec)
- mri: (day 5 of adulthood, mass spec); (day 7 of adulthood, mass spec)
- Nos: (day 5 of adulthood, mass spec); (day 7 of adulthood, mass spec)
- mRpS31: (day 7 of adulthood, mass spec); (day 5 of adulthood, mass spec)
- CG3581: (day 7 of adulthood, mass spec); (day 5 of adulthood, mass spec)
- Muc14A: (day 7 of adulthood, mass spec); (day 5 of adulthood, mass spec)
- RpL4: (day 5 of adulthood, mass spec); (day 7 of adulthood, mass spec)
- kkv: (day 7 of adulthood, mass spec); (day 5 of adulthood, mass spec)
- lqfR: (day 7 of adulthood, mass spec); (day 5 of adulthood, mass spec)
- ATPsynbeta: (day 5 of adulthood, mass spec); (day 7 of adulthood, mass spec)
- CG7131: (day 7 of adulthood, mass spec); (day 5 of adulthood, mass spec)
- TER94: (adult stage, western) PMID:9639875
- His2A:CG31618: (day 7 of adulthood, mass spec); (day 5 of adulthood, mass spec)
- CG43867: (day 5 of adulthood, mass spec); (day 7 of adulthood, mass spec)
- Eno: (day 7 of adulthood, mass spec); (day 5 of adulthood, mass spec)
- Nep2: (day 5 of adulthood, mass spec); (day 7 of adulthood, mass spec)
- Pdha: (day 7 of adulthood, mass spec); (day 5 of adulthood, mass spec)
- iav: (day 7 of adulthood, mass spec); (day 5 of adulthood, mass spec)
- AGO1: (day 5 of adulthood, mass spec); (day 7 of adulthood, mass spec)
- MESR6: (day 7 of adulthood, mass spec); (day 5 of adulthood, mass spec)
- CG7755: (day 5 of adulthood, mass spec); (day 7 of adulthood, mass spec)
- CG4572: (day 5 of adulthood, mass spec); (day 7 of adulthood, mass spec)
- CG45002: (day 7 of adulthood, mass spec); (day 5 of adulthood, mass spec)
- mab-21: (day 5 of adulthood, mass spec); (day 7 of adulthood, mass spec)
- His3.3B: (day 7 of adulthood, mass spec); (day 5 of adulthood, mass spec)
- cyst: (day 7 of adulthood, mass spec); (day 5 of adulthood, mass spec)
- mAcon2: (day 5 of adulthood, mass spec); (day 7 of adulthood, mass spec)
- CG45065: (day 5 of adulthood, mass spec); (day 7 of adulthood, mass spec)
- cype: (adult stage, in situ reporter) PMID:11514451; (spermatogenesis, in situ reporter) PMID:11514451
- waw (waclaw): (day 5 of adulthood, mass spec); (day 7 of adulthood, mass spec)
- UQCR-14L: (day 5 of adulthood, mass spec); (day 7 of adulthood, mass spec)
- Tmtc4 (Transmembrane O-mannosyltransferase targeting cadherins 4): (day 7 of adulthood, mass spec); (day 5 of adulthood, mass spec)
- Pgm2b (Phosphoglucomutase 2b): (day 7 of adulthood, mass spec); (day 5 of adulthood, mass spec)
- COX6AL2: (day 7 of adulthood, mass spec); (day 5 of adulthood, mass spec)
- CG43163: (day 5 of adulthood, mass spec); (day 7 of adulthood, mass spec)
- Ac76E: (day 7 of adulthood, mass spec); (day 5 of adulthood, mass spec)
- Atet: (day 7 of adulthood, mass spec); (day 5 of adulthood, mass spec)
- CG4691: (day 7 of adulthood, mass spec); (day 5 of adulthood, mass spec)
- Kap3 (Kinesin associated protein 3): (day 5 of adulthood, mass spec); (day 7 of adulthood, mass spec)
- CG45067: (day 7 of adulthood, mass spec); (day 5 of adulthood, mass spec)
- ORY: (day 7 of adulthood, mass spec); (day 5 of adulthood, mass spec)
- CG9391: (day 5 of adulthood, mass spec); (day 7 of adulthood, mass spec)
- CG16935 (uncharacterized protein): (day 5 of adulthood, mass spec); (day 7 of adulthood, mass spec)
- Sod1: (day 5 of adulthood, mass spec); (day 7 of adulthood, mass spec)
- Pi4KIIIalpha: (day 7 of adulthood, mass spec); (day 5 of adulthood, mass spec)
- Svil: (day 7 of adulthood, mass spec); (day 5 of adulthood, mass spec)
- CG13991: (day 5 of adulthood, mass spec); (day 7 of adulthood, mass spec)
- rno: (day 5 of adulthood, mass spec); (day 7 of adulthood, mass spec)
- Uba1: (day 7 of adulthood, mass spec); (day 5 of adulthood, mass spec)
- hts: (day 5 of adulthood, mass spec); (day 7 of adulthood, mass spec)
- CG5787: (day 5 of adulthood, mass spec); (day 7 of adulthood, mass spec)
- CG7362: (day 7 of adulthood, mass spec); (day 5 of adulthood, mass spec)
- CG3062: (day 5 of adulthood, mass spec); (day 7 of adulthood, mass spec)
- norpA (no receptor potential A): (day 5 of adulthood, mass spec); (day 7 of adulthood, mass spec)
- CG33287: (day 7 of adulthood, mass spec); (day 5 of adulthood, mass spec)
- upSET (upSET): (day 7 of adulthood, mass spec); (day 5 of adulthood, mass spec)
- Fum3: (day 7 of adulthood, mass spec); (day 5 of adulthood, mass spec)
- Herc4: (day 5 of adulthood, mass spec); (day 7 of adulthood, mass spec)
- CG5556: (day 7 of adulthood, mass spec); (day 5 of adulthood, mass spec)
- Polr1B: (day 5 of adulthood, mass spec); (day 7 of adulthood, mass spec)
- Dld: (day 5 of adulthood, mass spec); (day 7 of adulthood, mass spec)
- CG10588: (day 7 of adulthood, mass spec); (day 5 of adulthood, mass spec)
- CG6511 (uncharacterized protein): (day 7 of adulthood, mass spec); (day 5 of adulthood, mass spec)
- ND-PDSW: (day 5 of adulthood, mass spec); (day 7 of adulthood, mass spec)
- CG9926: (day 5 of adulthood, mass spec); (day 7 of adulthood, mass spec)
- Tep2: (day 7 of adulthood, mass spec); (day 5 of adulthood, mass spec)
- CG44245: (day 7 of adulthood, mass spec); (day 5 of adulthood, mass spec)
- CG31817: (day 5 of adulthood, mass spec); (day 7 of adulthood, mass spec)
- RecQ4: (day 7 of adulthood, mass spec); (day 5 of adulthood, mass spec)
- Nin: (day 5 of adulthood, mass spec); (day 7 of adulthood, mass spec)
- Dic61B: (day 7 of adulthood, mass spec); (day 5 of adulthood, mass spec)
- Men: (day 7 of adulthood, mass spec); (day 5 of adulthood, mass spec)
- janB: (day 7 of adulthood, mass spec); (day 5 of adulthood, mass spec)
- Mccc1: (day 7 of adulthood, mass spec); (day 5 of adulthood, mass spec)
- CG9010: (day 7 of adulthood, mass spec); (day 5 of adulthood, mass spec)
- slow: (day 5 of adulthood, mass spec); (day 7 of adulthood, mass spec)
- mt:CoII: (day 7 of adulthood, mass spec); (day 5 of adulthood, mass spec)
- CG17122: (day 7 of adulthood, mass spec); (day 5 of adulthood, mass spec)
- PCB: (day 7 of adulthood, mass spec); (day 5 of adulthood, mass spec)
- mTTF: (day 7 of adulthood, mass spec); (day 5 of adulthood, mass spec)
- CG33978: (day 7 of adulthood, mass spec); (day 5 of adulthood, mass spec)
- ord: (day 7 of adulthood, mass spec); (day 5 of adulthood, mass spec)
- MED17 (Mediator complex subunit 17): (day 7 of adulthood, mass spec); (day 5 of adulthood, mass spec)
- CG30122: (day 7 of adulthood, mass spec); (day 5 of adulthood, mass spec)
- Cog1: (day 5 of adulthood, mass spec); (day 7 of adulthood, mass spec)
- Taf2: (day 7 of adulthood, mass spec); (day 5 of adulthood, mass spec)
- COX5BL: (day 5 of adulthood, mass spec); (day 7 of adulthood, mass spec)
- Gapdh2 (Glyceraldehyde 3 phosphate dehydrogenase 2): (day 7 of adulthood, mass spec); (day 5 of adulthood, mass spec)
- CG3081: (day 7 of adulthood, mass spec); (day 5 of adulthood, mass spec)
- Mink: (day 5 of adulthood, mass spec); (day 7 of adulthood, mass spec)
- Fib: (day 5 of adulthood, mass spec); (day 7 of adulthood, mass spec)
- COX6CL: (day 5 of adulthood, mass spec); (day 7 of adulthood, mass spec)
- Menl-1: (day 5 of adulthood, mass spec); (day 7 of adulthood, mass spec)
- Not10: (day 7 of adulthood, mass spec); (day 5 of adulthood, mass spec)
- CG10064: (day 7 of adulthood, mass spec); (day 5 of adulthood, mass spec)
- dan: (day 5 of adulthood, mass spec); (day 7 of adulthood, mass spec)
- Nlg2: (day 5 of adulthood, mass spec); (day 7 of adulthood, mass spec)
- CG11498: (day 7 of adulthood, mass spec); (day 5 of adulthood, mass spec)
- CG1273: (day 5 of adulthood, mass spec); (day 7 of adulthood, mass spec)
- gogo: (day 7 of adulthood, mass spec); (day 5 of adulthood, mass spec)
- Plp: (day 7 of adulthood, mass spec); (day 5 of adulthood, mass spec)
- CG14562: (day 5 of adulthood, mass spec); (day 7 of adulthood, mass spec)
- tweek: (day 7 of adulthood, mass spec); (day 5 of adulthood, mass spec)
- Pp1-13C: (day 7 of adulthood, mass spec); (day 5 of adulthood, mass spec)
- CG12617 (uncharacterized protein): (day 5 of adulthood, mass spec); (day 7 of adulthood, mass spec)
- Hsp70Bbb: (day 5 of adulthood, mass spec); (day 7 of adulthood, mass spec)
- Tps1: (day 5 of adulthood, mass spec); (day 7 of adulthood, mass spec)
- Ccdc39: (day 7 of adulthood, mass spec); (day 5 of adulthood, mass spec)
- tim: (day 7 of adulthood, mass spec); (day 5 of adulthood, mass spec)
- mud: (day 5 of adulthood, mass spec); (day 7 of adulthood, mass spec)
- Tektin-C: (day 7 of adulthood, mass spec); (day 5 of adulthood, mass spec)
- Rpn1 (Regulatory particle non-ATPase 1): (day 5 of adulthood, mass spec); (day 7 of adulthood, mass spec)
- mgl: (day 7 of adulthood, mass spec); (day 5 of adulthood, mass spec)
- COX7AL: (day 7 of adulthood, mass spec); (day 5 of adulthood, mass spec)
- CG5062: (day 7 of adulthood, mass spec); (day 5 of adulthood, mass spec)
- Nsun2: (day 5 of adulthood, mass spec); (day 7 of adulthood, mass spec)
- E(bx): (day 5 of adulthood, mass spec); (day 7 of adulthood, mass spec)
- ATPsynCF6L: (day 5 of adulthood, mass spec); (day 7 of adulthood, mass spec)
- Myo95E (Myosin 95E): (day 7 of adulthood, mass spec); (day 5 of adulthood, mass spec)
- Nost: (day 5 of adulthood, mass spec); (day 7 of adulthood, mass spec)
- Trf4-1: (day 7 of adulthood, mass spec); (day 5 of adulthood, mass spec)
- Ret: (day 7 of adulthood, mass spec); (day 5 of adulthood, mass spec)
- fry: (day 7 of adulthood, mass spec); (day 5 of adulthood, mass spec)
- kl-5: (day 7 of adulthood, mass spec); (day 5 of adulthood, mass spec)
- CG4119: (day 7 of adulthood, mass spec); (day 5 of adulthood, mass spec)
- CG8001: (day 5 of adulthood, mass spec); (day 7 of adulthood, mass spec)
- CG34396: (day 5 of adulthood, mass spec); (day 7 of adulthood, mass spec)
- Sec16: (day 5 of adulthood, mass spec); (day 7 of adulthood, mass spec)
- His4:CG31611: (day 7 of adulthood, mass spec); (day 5 of adulthood, mass spec); 1 more
- nmdyn-D7: (day 5 of adulthood, mass spec); (day 7 of adulthood, mass spec)
- ClpP: (day 5 of adulthood, mass spec); (day 7 of adulthood, mass spec)
- DAAM: (day 7 of adulthood, mass spec); (day 5 of adulthood, mass spec)
- pigs: (day 5 of adulthood, mass spec); (day 7 of adulthood, mass spec)
- Pdhb: (day 7 of adulthood, mass spec); (day 5 of adulthood, mass spec)
- Mys45A: (day 7 of adulthood, mass spec); (day 5 of adulthood, mass spec)
- DPCoAC: (day 5 of adulthood, mass spec); (day 7 of adulthood, mass spec)
- CG8349: (day 5 of adulthood, mass spec); (day 7 of adulthood, mass spec)
- alphaTub84D (alpha-Tubulin at 84D): (day 5 of adulthood, mass spec); (day 7 of adulthood, mass spec)
- Smr: (day 7 of adulthood, mass spec); (day 5 of adulthood, mass spec)
- Corin: (day 5 of adulthood, mass spec); (day 7 of adulthood, mass spec)
- cmb: (day 7 of adulthood, mass spec); (day 5 of adulthood, mass spec)
- CG14803: (day 7 of adulthood, mass spec); (day 5 of adulthood, mass spec)
- Pcf11: (day 7 of adulthood, mass spec); (day 5 of adulthood, mass spec)
- Hsc70-3: (day 5 of adulthood, mass spec); (day 7 of adulthood, mass spec)
- ATPsynO: (day 5 of adulthood, mass spec); (day 7 of adulthood, mass spec)
- Rbsn-5: (day 7 of adulthood, mass spec); (day 5 of adulthood, mass spec)
- hry: (day 5 of adulthood, mass spec); (day 7 of adulthood, mass spec)
- CG4009: (day 7 of adulthood, mass spec); (day 5 of adulthood, mass spec)
- Prx1: (day 5 of adulthood, mass spec); (day 7 of adulthood, mass spec)
- Elys: (day 5 of adulthood, mass spec); (day 7 of adulthood, mass spec)
- MED26: (day 7 of adulthood, mass spec); (day 5 of adulthood, mass spec)
- rec: (day 7 of adulthood, mass spec); (day 5 of adulthood, mass spec)
- CG12470: (day 7 of adulthood, mass spec); (day 5 of adulthood, mass spec)
- CG8858: (day 7 of adulthood, mass spec); (day 5 of adulthood, mass spec)
- Tango10: (day 5 of adulthood, mass spec); (day 7 of adulthood, mass spec)
- Gorab: (day 7 of adulthood, mass spec); (day 5 of adulthood, mass spec)
- CAP: (day 5 of adulthood, mass spec); (day 7 of adulthood, mass spec)
- ND-24L: (day 5 of adulthood, mass spec); (day 7 of adulthood, mass spec)
- CG31809: (day 5 of adulthood, mass spec); (day 7 of adulthood, mass spec)
- tous: (day 5 of adulthood, mass spec); (day 7 of adulthood, mass spec)
- CG15198: (day 7 of adulthood, mass spec); (day 5 of adulthood, mass spec)
- blo: (day 7 of adulthood, mass spec); (day 5 of adulthood, mass spec)
- Trf4-2: (day 5 of adulthood, mass spec); (day 7 of adulthood, mass spec)
- ATPsynbetaL: (day 7 of adulthood, mass spec); (day 5 of adulthood, mass spec)
- CG32444: (day 5 of adulthood, mass spec); (day 7 of adulthood, mass spec)
- Dnali1: (day 5 of adulthood, mass spec); (day 7 of adulthood, mass spec)
- Dp: (day 5 of adulthood, mass spec); (day 7 of adulthood, mass spec)
- Pzl: (day 7 of adulthood, mass spec); (day 5 of adulthood, mass spec)
- Rme-8: (day 7 of adulthood, mass spec); (day 5 of adulthood, mass spec)
- CG34124: (day 5 of adulthood, mass spec); (day 7 of adulthood, mass spec)
- tud: (day 5 of adulthood, mass spec); (day 7 of adulthood, mass spec)
- knon: (spermatogenesis, in situ reporter) PMID:28335714; (day 7 of adulthood, mass spec); 1 more
- Sym: (day 7 of adulthood, mass spec); (day 5 of adulthood, mass spec)
- Cdep: (day 5 of adulthood, mass spec); (day 7 of adulthood, mass spec)
- RpS5a: (day 5 of adulthood, mass spec); (day 7 of adulthood, mass spec)
- Dhc36C: (day 7 of adulthood, mass spec); (day 5 of adulthood, mass spec)
- CG17177: (day 7 of adulthood, mass spec); (day 5 of adulthood, mass spec)
- Moca-cyp: (day 7 of adulthood, mass spec); (day 5 of adulthood, mass spec)
- eEF1alpha1: (day 7 of adulthood, mass spec); (day 5 of adulthood, mass spec)
- Galphaq: (day 7 of adulthood, mass spec); (day 5 of adulthood, mass spec)
- Pvr: (day 7 of adulthood, mass spec); (day 5 of adulthood, mass spec)
- prc: (day 7 of adulthood, mass spec); (day 5 of adulthood, mass spec)
- COX4L: (day 5 of adulthood, mass spec); (day 7 of adulthood, mass spec)
- ND-49L: (day 5 of adulthood, mass spec); (day 7 of adulthood, mass spec)
- ND-30: (day 5 of adulthood, mass spec); (day 7 of adulthood, mass spec)
- CG33340: (day 5 of adulthood, mass spec); (day 7 of adulthood, mass spec)
- tay: (day 5 of adulthood, mass spec); (day 7 of adulthood, mass spec)
- Hsp67Ba: (day 5 of adulthood, mass spec); (day 7 of adulthood, mass spec)
- ARY: (day 7 of adulthood, mass spec); (day 5 of adulthood, mass spec)
- CG6833: (day 5 of adulthood, mass spec); (day 7 of adulthood, mass spec)
- Nep5: (day 5 of adulthood, mass spec); (day 7 of adulthood, mass spec)
- RhoGEF2: (day 7 of adulthood, mass spec); (day 5 of adulthood, mass spec)
- CG9389 (uncharacterized protein): (day 7 of adulthood, mass spec); (day 5 of adulthood, mass spec)
- eIF2γ: (day 5 of adulthood, mass spec); (day 7 of adulthood, mass spec)
- CG2712: (day 7 of adulthood, mass spec); (day 5 of adulthood, mass spec)
- CG5989: (day 5 of adulthood, mass spec); (day 7 of adulthood, mass spec)
- pyx: (day 7 of adulthood, mass spec); (day 5 of adulthood, mass spec)
- promL: (day 7 of adulthood, mass spec); (day 5 of adulthood, mass spec)
- Mhc: (day 7 of adulthood, mass spec); (day 5 of adulthood, mass spec)
- Lon: (day 5 of adulthood, mass spec); (day 7 of adulthood, mass spec)
- bb8: (day 7 of adulthood, mass spec); (day 5 of adulthood, mass spec)
- CG17450: (day 7 of adulthood, mass spec); (day 5 of adulthood, mass spec)
- mAcon1: (day 5 of adulthood, mass spec); (day 7 of adulthood, mass spec)
- CG18335: (day 5 of adulthood, mass spec); (day 7 of adulthood, mass spec)
- mask: (day 5 of adulthood, mass spec); (day 7 of adulthood, mass spec)
- S-Lap5 (Sperm-Leucylaminopeptidase 5): (day 7 of adulthood, mass spec); (day 5 of adulthood, mass spec)
- Dhc16F: (day 5 of adulthood, mass spec); (day 7 of adulthood, mass spec)
- CG45064: (day 5 of adulthood, mass spec); (day 7 of adulthood, mass spec)
- Dtwd2: (day 5 of adulthood, mass spec); (day 7 of adulthood, mass spec)
- CG10979: (day 7 of adulthood, mass spec); (day 5 of adulthood, mass spec)
- djl: (day 5 of adulthood, mass spec); (day 7 of adulthood, mass spec)
- CG1701 (uncharacterized protein): (day 5 of adulthood, mass spec); (day 7 of adulthood, mass spec)
- Mpcp2: (day 5 of adulthood, mass spec); (day 7 of adulthood, mass spec)
- dpy: (day 7 of adulthood, mass spec); (day 5 of adulthood, mass spec)
- Bap60: (day 7 of adulthood, mass spec); (day 5 of adulthood, mass spec)
- CG31415: (day 7 of adulthood, mass spec); (day 5 of adulthood, mass spec)
- Fum4: (day 7 of adulthood, mass spec); (day 5 of adulthood, mass spec)
- Vinc: (day 7 of adulthood, mass spec); (day 5 of adulthood, mass spec)
- nis: (day 5 of adulthood, mass spec); (day 7 of adulthood, mass spec)
- Mtpalpha: (day 7 of adulthood, mass spec); (day 5 of adulthood, mass spec)
- Act57B: (day 5 of adulthood, mass spec); (day 7 of adulthood, mass spec)
- Vha68-3: (day 5 of adulthood, mass spec); (day 7 of adulthood, mass spec)
- Hpf1: (day 5 of adulthood, mass spec); (day 7 of adulthood, mass spec)
- U4-U6-60K: (day 5 of adulthood, mass spec); (day 7 of adulthood, mass spec)
- PsGEF: (day 7 of adulthood, mass spec); (day 5 of adulthood, mass spec)
- S-Lap2: (day 5 of adulthood, mass spec); (day 7 of adulthood, mass spec)
- CG18233 (uncharacterized protein): (day 7 of adulthood, mass spec); (day 5 of adulthood, mass spec)
- Hsp70Ab: (day 5 of adulthood, mass spec); (day 7 of adulthood, mass spec)
- Snm1: (day 5 of adulthood, mass spec); (day 7 of adulthood, mass spec)
- HSPBAP1: (day 5 of adulthood, mass spec); (day 7 of adulthood, mass spec)
- CG31156: (day 5 of adulthood, mass spec); (day 7 of adulthood, mass spec)
- CG5122: (day 5 of adulthood, mass spec); (day 7 of adulthood, mass spec)
- Zwilch: (day 7 of adulthood, mass spec); (day 5 of adulthood, mass spec)
- CG4496: (day 7 of adulthood, mass spec); (day 5 of adulthood, mass spec)
- CG18661 (uncharacterized protein): (day 7 of adulthood, mass spec); (day 5 of adulthood, mass spec)
- bgcn: (day 5 of adulthood, mass spec); (day 7 of adulthood, mass spec)
- bchs: (day 5 of adulthood, mass spec); (day 7 of adulthood, mass spec)
- CG34354 (uncharacterized protein): (day 5 of adulthood, mass spec); (day 7 of adulthood, mass spec)
- CG15144: (day 7 of adulthood, mass spec); (day 5 of adulthood, mass spec)
- GLS: (day 7 of adulthood, mass spec); (day 5 of adulthood, mass spec)
- CG15547: (day 5 of adulthood, mass spec); (day 7 of adulthood, mass spec)
- CG3734: (day 5 of adulthood, mass spec); (day 7 of adulthood, mass spec)
- Taf1: (day 7 of adulthood, mass spec); (day 5 of adulthood, mass spec)
- CG10958: (day 7 of adulthood, mass spec); (day 5 of adulthood, mass spec)
- CG31816: (day 7 of adulthood, mass spec); (day 5 of adulthood, mass spec)
- Golgin245: (day 5 of adulthood, mass spec); (day 7 of adulthood, mass spec)
- par-1: (day 7 of adulthood, mass spec); (day 5 of adulthood, mass spec)
- CG15099: (day 7 of adulthood, mass spec); (day 5 of adulthood, mass spec)
- Mccc2: (day 7 of adulthood, mass spec); (day 5 of adulthood, mass spec)
- SERCA: (day 7 of adulthood, mass spec); (day 5 of adulthood, mass spec)
- Prosalpha6T: (adult stage, in situ reporter) PMID:17728345; (day 5 of adulthood, mass spec); 2 more
- CG43328: (day 7 of adulthood, mass spec); (day 5 of adulthood, mass spec)
- CG7376: (day 5 of adulthood, mass spec); (day 7 of adulthood, mass spec)
- blw: (day 7 of adulthood, mass spec); (day 5 of adulthood, mass spec)
- S-Lap1: (day 7 of adulthood, mass spec); (day 5 of adulthood, mass spec)
- CG31542: (day 5 of adulthood, mass spec); (day 7 of adulthood, mass spec)
- Dhc64C (Dynein heavy chain 64C): (day 7 of adulthood, mass spec); (day 5 of adulthood, mass spec)
- Sirt7: (day 7 of adulthood, mass spec); (day 5 of adulthood, mass spec)
- Trpgamma: (day 7 of adulthood, mass spec); (day 5 of adulthood, mass spec)
- SdhCL: (day 7 of adulthood, mass spec); (day 5 of adulthood, mass spec)
- CG8209: (day 7 of adulthood, mass spec); (day 5 of adulthood, mass spec)
- Ten-a: (day 7 of adulthood, mass spec); (day 5 of adulthood, mass spec)
- Vps13B: (day 7 of adulthood, mass spec); (day 5 of adulthood, mass spec)
- Dera: (day 5 of adulthood, mass spec); (day 7 of adulthood, mass spec)
- CG17684: (day 7 of adulthood, mass spec); (day 5 of adulthood, mass spec)
- CG7634: (day 5 of adulthood, mass spec); (day 7 of adulthood, mass spec)
- CG7099: (day 7 of adulthood, mass spec); (day 5 of adulthood, mass spec)
- Ir52a: (day 7 of adulthood, mass spec); (day 5 of adulthood, mass spec)
- Usp15-31 (Ubiquitin specific protease 15/31): (day 5 of adulthood, mass spec); (day 7 of adulthood, mass spec)
- Pvf1: (day 7 of adulthood, mass spec); (day 5 of adulthood, mass spec)
- PIG-G: (day 7 of adulthood, mass spec); (day 5 of adulthood, mass spec)
- CG5116 (uncharacterized protein): (day 5 of adulthood, mass spec); (day 7 of adulthood, mass spec)
- gom: (day 7 of adulthood, mass spec); (day 5 of adulthood, mass spec)
- CG10428: (day 7 of adulthood, mass spec); (day 5 of adulthood, mass spec)
- Bruce: (day 5 of adulthood, mass spec); (day 7 of adulthood, mass spec)
- CG9123: (day 5 of adulthood, mass spec); (day 7 of adulthood, mass spec)
- CG11768: (day 5 of adulthood, mass spec); (day 7 of adulthood, mass spec)
- S-Lap3: (day 7 of adulthood, mass spec); (day 5 of adulthood, mass spec)
- CG6761: (day 5 of adulthood, mass spec); (day 7 of adulthood, mass spec)
- nahoda: (day 5 of adulthood, mass spec); (day 7 of adulthood, mass spec)
- Prosalpha3: (day 5 of adulthood, mass spec); (day 7 of adulthood, mass spec)
- CG6686: (day 7 of adulthood, mass spec); (day 5 of adulthood, mass spec)
- RhoGEF3: (day 5 of adulthood, mass spec); (day 7 of adulthood, mass spec)
- CG2790: (day 7 of adulthood, mass spec); (day 5 of adulthood, mass spec)
- spri: (day 5 of adulthood, mass spec); (day 7 of adulthood, mass spec)
- CG42588: (day 7 of adulthood, mass spec); (day 5 of adulthood, mass spec)
- CG33934: (day 5 of adulthood, mass spec); (day 7 of adulthood, mass spec)
- Cubn2: (day 5 of adulthood, mass spec); (day 7 of adulthood, mass spec)
- puml: (day 5 of adulthood, mass spec); (day 7 of adulthood, mass spec)
- obe: (day 5 of adulthood, mass spec); (day 7 of adulthood, mass spec)
- mira: (day 7 of adulthood, mass spec); (day 5 of adulthood, mass spec)
- dom: (day 5 of adulthood, mass spec); (day 7 of adulthood, mass spec)
- na: (day 7 of adulthood, mass spec); (day 5 of adulthood, mass spec)
- Glyp: (day 7 of adulthood, mass spec); (day 5 of adulthood, mass spec)
- CG5214: (day 7 of adulthood, mass spec); (day 5 of adulthood, mass spec)
- Yp1: (day 7 of adulthood, mass spec); (day 5 of adulthood, mass spec)
- Dic2: (day 7 of adulthood, mass spec); (day 5 of adulthood, mass spec)
- MED10: (day 7 of adulthood, mass spec); (day 5 of adulthood, mass spec)
- Phb1: (day 7 of adulthood, mass spec); (day 5 of adulthood, mass spec)
- l(3)mbt: (day 5 of adulthood, mass spec); (day 7 of adulthood, mass spec)
- sdt: (day 5 of adulthood, mass spec); (day 7 of adulthood, mass spec)
- Hsp70Aa (Heat shock protein 70 Aa): (day 5 of adulthood, mass spec); (day 7 of adulthood, mass spec)
- CG33523: (day 5 of adulthood, mass spec); (day 7 of adulthood, mass spec)
- CG32819: (day 5 of adulthood, mass spec); (day 7 of adulthood, mass spec)
- Tim17a1 (Tim17a1): (day 7 of adulthood, mass spec); (day 5 of adulthood, mass spec)
- THADA: (day 7 of adulthood, mass spec); (day 5 of adulthood, mass spec)
- CG14441: (day 5 of adulthood, mass spec); (day 7 of adulthood, mass spec)
- CG17839: (day 5 of adulthood, mass spec); (day 7 of adulthood, mass spec)
- CG2964: (day 5 of adulthood, mass spec); (day 7 of adulthood, mass spec)
- js: (day 7 of adulthood, mass spec); (day 5 of adulthood, mass spec)
- sl: (day 7 of adulthood, mass spec); (day 5 of adulthood, mass spec)
- Rgk1: (day 5 of adulthood, mass spec); (day 7 of adulthood, mass spec)
- IFT57: (day 5 of adulthood, mass spec); (day 7 of adulthood, mass spec)
- His2Av: (day 7 of adulthood, mass spec); (adult stage, immunohistochemistry) PMID:11735001; 1 more
- clos: (day 7 of adulthood, mass spec); (day 5 of adulthood, mass spec)
- Act88F: (day 7 of adulthood, mass spec); (day 5 of adulthood, mass spec)
- mfas: (day 5 of adulthood, mass spec); (day 7 of adulthood, mass spec)
- mrt: (day 7 of adulthood, mass spec); (day 5 of adulthood, mass spec)
- ox: (day 5 of adulthood, mass spec); (day 7 of adulthood, mass spec)
- CG15543 (uncharacterized protein): (day 7 of adulthood, mass spec); (day 5 of adulthood, mass spec)
- CG31546: (day 7 of adulthood, mass spec); (day 5 of adulthood, mass spec)
- pps: (day 5 of adulthood, mass spec); (day 7 of adulthood, mass spec)
- drn: (day 7 of adulthood, mass spec); (day 5 of adulthood, mass spec)
- CG42390: (day 5 of adulthood, mass spec); (day 7 of adulthood, mass spec)
- betaTub56D: (day 7 of adulthood, mass spec); (day 5 of adulthood, mass spec)
- CG10505: (day 5 of adulthood, mass spec); (day 7 of adulthood, mass spec)
- mil (milkah): (adult stage, immunohistochemistry) PMID:26549447
- Tpi: (day 7 of adulthood, mass spec); (day 5 of adulthood, mass spec)
- stol: (day 5 of adulthood, mass spec); (day 7 of adulthood, mass spec)
- Gk1: (day 5 of adulthood, mass spec); (day 7 of adulthood, mass spec)
- Hsp60C: (adult stage, RNA in situ) PMID:16385159
- CG18304: (day 5 of adulthood, mass spec); (day 7 of adulthood, mass spec)
- spdi: (day 5 of adulthood, mass spec); (day 7 of adulthood, mass spec)
- CG4988: (day 5 of adulthood, mass spec); (day 7 of adulthood, mass spec)
- CG13855: (day 7 of adulthood, mass spec); (day 5 of adulthood, mass spec)
- H: (day 5 of adulthood, mass spec); (day 7 of adulthood, mass spec)

Structure: spermatozoon
A mature, haploid male gamete.
Identifier: FBbt:00004954
Synonyms: sperm
Parent terms: is a gamete; is a male germline cell; part of testis
